Compound: PD217057
Species: Homo sapiens
Database: Probes & Drugs

Targets (7):
- EPHX2 (epoxide hydrolase 2): biochemical pActivity 6.6
- HPGD (15-hydroxyprostaglandin dehydrogenase): biochemical pActivity 4.8
- NPC1 (NPC intracellular cholesterol transporter 1): biochemical pActivity 5.25
- PHKA2 (phosphorylase kinase regulatory subunit alpha 2): biochemical pActivity 4.9
- PKM (pyruvate kinase M1/2): biochemical pActivity 4.4
- RORC (RAR related orphan receptor C): biochemical pActivity 4.7
- SMN1 (survival of motor neuron 1, telomeric): biochemical pActivity 4.7
